Set: Caki-1
Species: Homo sapiens
Database: Enrichr library DepMap WG CRISPR Screens Broad CellLines 2019
Set type: genes whose CRISPR knockout reduces the fitness of a cancer cell line
Resource: https://depmap.org/

Genes (339):
TMED10, VCL, UBE2O, MTA2, PGBDF, GPR61, EAPP, C2CD4D, REXO2, MUS81, PGPEP1, MEX3A, MAD2L1BP, CLPS, LAMTOR1, CDC42EP2, ELMO2, C19orf67, FTMT, CPAMD8, CDK12, ZFP36L1, BICDL2, GRIN3B, VPS4A,
ARRDC1, STT3B, C19orf38, DEXI, SCYL1, TCEANC2, RHPN1, TNS3, YJEFN3, PPP1R14B, PIGH, PAX8, PDS5A, VPS45, ARMC6, MEN1, SLC25A20, PARD3, DET1, CTXN1, ASF1B, ANKRD11, NAGLU, HM13, KRT6A,
RAD23A, RFXANK, GATAD2A, ABT1, RAB10, PYGM, TEAD3, RBSN, TAF4, NME2, GTF2H2, SOCS3, YAP1, PIGW, GPX2, CDC42SE1, CSDE1, XYLT2, TMEM240, LTB4R2, TOR4A, SLC25A28, SLC34A3, LIN52, ZC3H10,
ADNP, CDKL3, NAALADL1, DOCK6, SAFB2, ANKRD34A, DIDO1, STK11, ADAT3, TLCD1, FEM1A, USH1G, HEATR3, CELF1, ELAVL1, PTPN1, RHOA, WHAMM, BTF3, TTF1, TEAD1, RFX2, CAMLG, SCNM1, ORAI3,
NDUFB3, DOLPP1, BRD2, CYFIP1, TBP, ALKBH7, POM121, GPX8, RPL35A, KLF16, NSUN4, CDK4, CEP55, ARHGEF11, KXD1, LINC02875, OPA1, H2BC18, DDN, ATP6V0D1, ACACA, CSKMT, HAPLN2, RFPL4A, SOS1,
SLC16A3, CLK2, UTP6, TGFBR3L, BRD8, OR4N2, TRMT6, MYO19, UBE4B, ISYNA1, NFATC2IP, CCNL2, UPF3A, GDF1, REX1BD, ZNF133, ELOF1, NPIPA5, PKN2, POC1A, ANGPTL6, ZFR, CENPF, UBALD1, TUSC2,
CARM1, HOMER3, PRUNE1, NDRG2, TULP1, S100A11, PRR22, CCNB1IP1, WBP4, PROCA1, SPAG5, DAND5, GNB2, HAX1, TEPSIN, CDC25A, KIF27, WDR48, SIVA1, DEFB118, KCTD2, TUBB4B, BLTP2, BORCS8, CENPP,
MRM1, RBX1, ANKRD40, MGAT2, RMND5A, USP1, ITGAV, TUBB4A, SDF2L1, ESPN, FAAP20, SEPHS1, GAS2L2, PARD6B, RBM4, NGDN, LEO1, CRAMP1, RAB37, SERINC4, PARN, KMT2B, PABIR1, MAP2K7, PCNX3,
ARHGAP27, NWD1, CERS4, SNRPA, CSH2, PTMA, PDK2, DNAJB1, CIMIP2A, PIGS, MFSD11, SREBF1, CXCL14, ZBTB7A, NSRP1, RELA, IER3IP1, TSSK6, MCRS1, NUDT22, CHLSN, C17orf75, FBXL19, AHCYL1, FDX1,
TUBD1, UBE2Z, ACTR5, GGNBP2, ATP13A1, INTS12, MDM2, HNF1B, ARPC5, NTF3, PTCD1, SUDS3, CYP27B1, KHSRP, CTU1, CAPN5, EGLN2, WWTR1, CDH2, PRP4K, H2BC15, RSAD1, AP1G2, REEP1, PA2G4,
SERF2, ZNF335, TRIO, BAD, ACD, MXRA7, CATSPERD, EFR3A, OXA1L, NEMF, PIGB, YTHDF2, ALG8, HCRTR1, MGAT1, ZNF622, HSD11B1L, ACTG1, TVP23C, FAM222B, SPDYE1, MICOS13, DIAPH3, FBN3, VPS37C,
DROSHA, DAXX, AP1M1, GABPB2, CAPS, CTBP2, RHOT1, PEX1, C16orf95, MIB1, OGFOD1, CRB3, DIPK1B, BCAN, EGFR, LCN10, MYLK2, PYCR1, ANP32E, CRK, NUP58, WDR89, PIP5K1A, TAF13, SPTSSA,
MBD3L2, CTDNEP1, H3-3B, CCDC30, TMEM278, TM7SF2, TTC9C, RANBP3, DENND1C, TMEM82, TNFRSF8, RASL10B, NEK2, IQCN, KPNA2, C1QTNF9B, TMEM52, ATP5F1A, NUDT16L1, SMG8, GPI, YIPF2, OVCA2, EIF3J, SPMIP6,
UQCC3, DNMT1, TMEM167A, CCDC137, PDCL, CSNK1D, ESRRA, KIF20A, MS4A8, SGPP1, PRKCE, RAD54L, PFAS, LIMD2
